# REL

Organism: Homo sapiens
Source: miEAA, NPInter mature

microRNAs (7):
- hsa-miR-429
- hsa-miR-200c-3p
- hsa-miR-200b-3p
- hsa-miR-29b-2-5p
- hsa-miR-29c-3p
- hsa-miR-29a-3p
- hsa-miR-140-3p
